# BUB1 (BUB1 mitotic checkpoint serine/threonine kinase)

Organism: Homo sapiens
Source: KEA3, GTEx.coexp library
Content: genes co-expressed with the kinase across GTEx samples

Co-expressed genes (300):
ACTL6A, ALYREF, ARHGAP11A, ASF1B, ASPM, ATAD2, ATAD5, AUNIP, AURKA, AURKB, BEND4, BFSP2, BIRC5, BORA, BRCA1, BRCA2, BRIP1, BTLA, BUB1B, BUB3, C18orf54, C3orf38, C4orf46, C5orf34, CAPRIN1,
CBX3, CCDC138, CCDC18, CCDC77, CCNA2, CCNB1, CCNB2, CCNE1, CCNF, CCT2, CD70, CDC20, CDC25A, CDC25C, CDC45, CDC6, CDCA2, CDCA3, CDCA5, CDCA8, CDK1, CDT1, CENPA, CENPE, CENPF,
CENPH, CENPI, CENPK, CENPL, CENPM, CENPU, CENPW, CEP152, CEP55, CEP72, CHAF1A, CHEK1, CIP2A, CKAP2, CKAP2L, CKS2, CLECL1, CLSPN, CNOT1, CNOT9, CNTRL, CPSF3, CSE1L, CSTF3-DT, DBF4,
DDIAS, DEPDC1, DEPDC1B, DIAPH3, DLGAP4-AS1, DLGAP5, DMC1, DNMT1, DSN1, DTL, E2F1, E2F7, ECT2, EED, EME1, EML2-AS1, ERCC6L, ESCO2, EXO1, EXOSC3, EXOSC9, EZH2, FAM111B, FANCA, FANCB,
FANCD2, FANCI, FANCM, FBXO43, FBXO5, FEN1, FIP1L1, FIRRM, FOXM1, G2E3, GEN1, GINS1, GINS2, GINS4, GMPS, GPR55, GSTCD, GTSE1, H2AZ1, HASPIN, HAUS6, HAUS8, HELLS, HJURP, HMGB2,
HMMR, HROB, HYLS1, IL4I1, INTS7, IRF4, KCNQ5-IT1, KHSRP, KIF11, KIF14, KIF15, KIF18A, KIF18B, KIF20A, KIF20B, KIF23, KIF24, KIF2A, KIF2C, KIF4A, KIFC1, KNL1, KNTC1, KPNA2, KPNB1,
LACTB2-AS1, LINC00158, LINC01056, LINC01572, LINC01685, LMNB1, LMNB2, LPXN, LRR1, MAD2L1, MASTL, MCM10, MCM2, MCM3, MCM4, MCM5, MCM6, MCM8, MELK, MIS18A, MKI67, MMS22L, MND1, MSH5, MTFR2,
MYBL2, NCAPD2, NCAPG, NCAPG2, NCAPH, NDC1, NDC80, NEIL3, NEK2, NPM1, NSD2, NUDT1, NUF2, NUP205, NUP62, NUSAP1, OIP5, ORC1, ORC6, PAICS, PBK, PCLAF, PCNA, PIF1, PIMREG,
PKMYT1, PLK1, PLK4, POC1A, POLD1, POLE2, POLQ, POLR2D, POU2AF1, PPAT, PRC1, PRIM1, PRR11, PSMC3IP, PTTG1, RACGAP1, RAD51, RAD51AP1, RAD54B, RAD54L, RAN, RANBP1, RCC1, RFC3, RFC4,
RFWD3, RMI2, RNASEH2A, RPA3, RRM2, RTTN, RUMY1, RUMY2, RUMY4, SASS6, SEMA7A, SGO1, SGO2, SHCBP1, SKA1, SKA3, SLAMF7, SLBP, SMC2, SMC3, SMC4, SNRPD1, SPAG5, SPC24, SPC25,
SPDL1, STIL, SUPT16H, SUV39H2, SUZ12, TCF3, TDP1, TEDC2, TEX9, TFAM, TFDP1, TIMELESS, TIPIN, TMEM277P, TMPO, TMPO-AS1, TNFRSF13B, TNFRSF17, TOP2A, TOPBP1, TPX2, TRAIP, TRIP13, TROAP, TTC41P,
TTK, TYMS, UBE2C, UBE2S, UBE2T, USP1, VASH2, VRK1, WDHD1, WDR54, WDR76, XRCC2, XRCC6, YEATS4, ZBTB32, ZGRF1, ZNF318, ZNF367, ZNF492, ZNF695, ZNF724, ZNF730, ZWILCH, ZWINT, ZYG11A
